Curated Gene Ontology annotations of one organism
Evidence codes: EXP inferred from experiment; IDA direct assay; IMP mutant phenotype; IPI physical interaction

DNA synthesis involved in DNA replication (biological process, GO:0090592)
- 5 (DNA-directed DNA polymerase): involved in, IMP PMID:21606333

DNA-templated DNA replication (biological process, GO:0006261)
- 5: involved in, IDA PMID:30265524

DNA-templated viral transcription (biological process, GO:0039695)
- 1 (T7 RNA polymerase): involved in, IDA PMID:4580764

negative regulation of viral transcription (biological process, GO:0032897)
- 3.5 (Endolysin): involved in, IDA PMID:9192997

symbiont entry into host (biological process, GO:0044409)
- 16 (Peptidoglycan transglycosylase gp16): involved in, IDA PMID:14763988

symbiont genome ejection through host cell envelope (biological process, GO:0039678)
- 16: involved in, IMP PMID:10926491

symbiont-mediated suppression of host cell division (biological process, GO:0044865)
- P03776 (Gene 0.4 protein): involved in, IDA PMID:24218612

symbiont-mediated suppression of host transcription (biological process, GO:0039653)
- 2 (Bacterial RNA polymerase inhibitor): involved in, IDA PMID:10369763

viral DNA genome packaging (biological process, GO:0019073)
- 8 (Portal protein): involved in, IDA PMID:23580619

viral release from host cell by cytolysis (biological process, GO:0044659)
- 3.5: involved in, IDA PMID:15223315

viral tail assembly (biological process, GO:0098003)
- 7.3 (Protein 7.3): involved in, IDA PMID:16054667

virion attachment to host cell (biological process, GO:0019062)
- 17 (Tail fiber protein): involved in, IDA PMID:22645347

T=7 icosahedral viral capsid (cellular component, GO:0039620)
- 6.7 (Protein 6.7): part of, IMP PMID:16054667

host cell plasma membrane (cellular component, GO:0020002)
- 16: located in, EXP PMID:23306440
- 14 (Internal virion protein gp14): located in, EXP PMID:20036409; located in, EXP PMID:23306440

viral portal complex (cellular component, GO:0046798)
- 8: part of, IDA PMID:23884409

virus tail, fiber (cellular component, GO:0098024)
- 17: located in, IDA PMID:22645347

3'-5' exonuclease activity (molecular function, GO:0008408)
- 5: enables, IMP PMID:2703498

5'-3' DNA helicase activity (molecular function, GO:0043139)
- 4 (DNA helicase/primase): enables, IDA PMID:9185573; enables, IDA PMID:2829184

5'-3' RNA polymerase activity (molecular function, GO:0034062)
- 1: enables, EXP PMID:8133519

ATP hydrolysis activity (molecular function, GO:0016887)
- 4: enables, EXP PMID:2829184

DNA exonuclease activity (molecular function, GO:0004529)
- 5: enables, IMP PMID:1846298

DNA helicase activity (molecular function, GO:0003678)
- 4: enables, IDA PMID:32009150

DNA polymerase activity (molecular function, GO:0034061)
- 5: enables, EXP PMID:24591606

DNA-directed DNA polymerase activity (molecular function, GO:0003887)
- 5: enables, IDA PMID:23012374; enables, IDA PMID:30265524

DNA-directed RNA polymerase activity (molecular function, GO:0003899)
- 4: enables, IDA PMID:11279245

N-acetylmuramoyl-L-alanine amidase activity (molecular function, GO:0008745)
- 3.5: enables, IDA PMID:8171031

RNA-DNA hybrid ribonuclease activity (molecular function, GO:0004523)
- 6 (Exonuclease): enables, IDA PMID:364424

crossover junction DNA endonuclease activity (molecular function, GO:0008821)
- 3 (Endonuclease I): enables, IDA PMID:9236119

dGMP kinase activity (molecular function, GO:0050316)
- 1.7 (Nucleotide kinase gp1.7): enables, EXP PMID:20497505

dTMP kinase activity (molecular function, GO:0004798)
- 1.7: enables, EXP PMID:20497505

deoxynucleoside phosphate kinase activity, ATP as phosphate donor (molecular function, GO:0047507)
- 1.7: enables, IDA PMID:20497505

double-stranded DNA endonuclease activity (molecular function, GO:1990238)
- 3: enables, IDA PMID:5541763; enables, IMP PMID:5263754; enables, IMP PMID:5541763

identical protein binding (molecular function, GO:0042802)
- 10 (Major capsid protein): enables, IPI with UniProtKB:P19726 PMID:17437718; enables, IPI with UniProtKB:P19726 PMID:8528255
- 4: enables, IPI with UniProtKB:P03692 PMID:30679383; enables, IPI with UniProtKB:P03692 PMID:8528255
- 17: enables, IPI with UniProtKB:P03748 PMID:22645347; enables, IPI with UniProtKB:P03748 PMID:8528255

lytic exotransglycosylase activity (molecular function, GO:0140100)
- 16: enables, EXP PMID:14763988

protein binding (molecular function, GO:0005515)
- 4: enables, IPI with UniProtKB:P00581 PMID:30679383; enables, IPI with UniProtKB:P00581 PMID:8528255
- 5: enables, IPI with UniProtKB:P0AA25 PMID:20696935; enables, IPI with UniProtKB:P03692 PMID:30679383; enables, IPI with UniProtKB:P03692 PMID:8528255

Organism: Escherichia phage T7
